Relations of Homo sapiens GPR88 in MSigDB transcription factor motif sets, through Pathway Commons

GPR88 has its expression controlled by POU1F1.